Organism: Gallus gallus
Source: Gene Ontology annotations
Aspect: biological process
Evidence codes: IEA electronic annotation; IMP mutant phenotype; ISS sequence or structural similarity

Genes annotated directly (2):
- SHH (sonic hedgehog): involved in, IEA; ISS
- HAND2 (heart and neural crest derivatives expressed 2): involved in, IMP (occurs in limb bud) PMID:10769237

GO term: polarity specification of anterior/posterior axis
Any process resulting in the establishment of polarity along the anterior/posterior axis.
Identifier: GO:0009949
Parent terms: is a specification of axis polarity; part of anterior/posterior axis specification
